# ZNF511 (zinc finger protein 511)

Organism: Homo sapiens
Source: ChEA3, Enrichr query co-occurrence library
Content: the 300 genes that most often appear with the factor in gene lists submitted for enrichment analysis

Co-occurring genes (294):
BHLHE40, MRPL41, MRPS12, MRPS7, NCOA3, AURKB, HOOK2, ITM2C, CKS2, CDC20, SIVA1, FBL, TUBB4B, CDKN3, GNPDA1, RRM2, MLF2, TUBA1B, PRNP, H2AX, SNRPB, EPRS1, CTDSP2, SLC25A21, TRIP13,
PXDN, TOMM40, LRIG1, UBE2C, PPP1R14B, UBE2T, SRMS, DDX39A, DDIT4, UHRF1, RANBP1, FANCA, GDF15, DDR2, ID1, MCM7, CKS1B, UBE2S, RAN, DCTPP1, EIF4EBP1, SLC7A5, SNRPF, TUBB2A, LSM4,
SNRNP25, PRELID1, MCM3, H2AZ1, TRAF3, HSPB1, TPI1, PRC1, PTTG1, NPM3, ENO1, CCNB1, HMGA1, LDHA, POLR1B, RMRP, TUBA1C, FEN1, ZNF593, ID3, TYMS, POLR1G, MRPL11, COX8A, CDK4,
ALYREF, EIF5A, EGR1, CCNA2, HMGB2, CYC1, HNRNPAB, C1QBP, CDCA5, TPX2, RPS15, RPS2, TXN, POLD2, AURKAIP1, DNPEP, LSM7, MRPL12, RFC4, MTFP1, CENPW, SLIRP, NDUFB10, ASF1B, MAD2L1,
NOP16, SOAT2, CENPN, HSPA8, TK1, SLC22A5, DYNC2I2, GINS2, EBNA1BP2, PRMT1, BIRC5, MYC, CFL1, CDT1, PKN1, ALDOA, TNFRSF12A, NHP2, ADRM1, DDOST, MRTO4, ISG15, ACTB, NAA38, PCLAF,
RPL35, KPNA2, GMNN, MRPS34, SAC3D1, FOXM1, PKM, RACGAP1, RPL36, EFHD2, CDCA3, RCC1, CDK1, S100A10, CCND1, APRT, CSTB, H4C3, ACOT7, HOOK1, MKNK2, CDC45, MRPL14, SPPL2B, CEBPB,
CDCA8, RPL8, ABCB1, AHCY, MCM5, ZWINT, FASN, PPIF, CEP55, PCNA, MT2A, HMBS, S100A6, NDC1, MAD2L2, PLK1, DNMT1, FOS, PGAM4, PAXX, TAGLN2, SET, JUN, MRPS15, TIMP1,
ATP5MC1, FKBP5, LMNB1, CDCA7, PSMC3, AURKA, RNASEH2A, FABP5P1, ECHS1, MRPL13, RPS19BP1, STIP1, RPL31, ANP32B, TACC3, POP7, PHB2, CKB, PSMG1, PTMA, COTL1, DDX21, JPT1, NDUFS8, PHF19,
TXNIP, INSIG1, SNRPG, SLC1A5, DLGAP5, ROMO1, BOLA3, IMPDH2, S100A9, PUF60, NEURL1, CCDC86, MCM6, PHPT1, RPS21, KIF2C, RPA3, MRPL36, DTYMK, RPS9, PA2G4, CENPM, BANF1, ID2, MCM4,
SDF2L1, MT1X, YBX1, CHEK2, GAPDH, POLR2L, TOP2A, TIMM10, HMMR, SRSF2, SLC25A10, DNAJC9, IER3, SRSF7, ILF2, CTPS1, HMGN2, NUDT1, NDUFAB1, NDUFB7, IER2, KIF20A, TRMT112, NUF2, TOMM5,
CCT7, FKBP4, IFRD2, RPL14, HSPE1, POLR3K, NOP53, GSTO1, GUK1, RPL12, NUDC, TMEM147, SHMT2, PFN1, FADS1, EMC9, SAPCD2, LMNB2, HNRNPD, RPL28, RABAC1, RPS16, MKI67, OAZ1, HRNR,
NOP56, PSMA7, NCAPG, RPS5, VRK1, FDFT1, LGALS1, MYBL2, GTF3A, MTHFD2, RUVBL2, SSR4, ATP5F1D, EEF2, BOP1, NDRG1, PHB1, DTL, NXT1
